Organism: Drosophila melanogaster
Source: TFLink, small- and large-scale evidence (part 1 of 2)

Targets (5961):
0670, 1, 128up, 14-3-3epsilon, 14-3-3zeta, 3, 312, 4E-T, a10, a6, Aasdh, Aatf, Aats-gly-RB, Aats-lys-RC, Aats-val-RA, ABCB7, ABCB7-RA, ABCB7-RB, ABCD, Abcd3, Abi, Abl, Abp1, abs, Acadvl,
Acat1, Acbp1, ACC, Acf, achi, Ack, Acn, Acox3, Acsl, Acsl-RA, Acsx1R, Acsx2, Act42A, Actbeta, Actn, Actn3, ACXD, Acyp2, Ada, Ada2a, Ada2b, Ada3, Adar, Adat1, Adck1,
Adck5, ADD1, Adf1, AdipoR, Adk2, Adk3, adp, Adsl, Adss, Aduk, Afg3l2, aft, Afti, ago, AGO1, Agpat1, Agpat2, Agpat3, Agpat4, Agps, agt, Agxt, AIMP1, ais, Ak6,
Akap200, akirin, Akr1B, Akt, Aladin, AlaRS, AlaRS-m, Alas, alc, Ald1, Aldh-III, Aldh-III-RE, Aldh-III-RI, Alg-2, Alg1, Alg11, Alg13, Alg2, Alg3, Alg7, Alg9, Alh, Alh-RI, Alhambra, alien,
ALiX, AlkB, Alms1a, Alp1, Alp12, alph, alph-RE, alpha-Cat, alpha-catenin-related-RA, alpha-Catr, alpha-Man-Ia, alpha-Man-Ib, alpha-Man-IIb, alpha-PheRS, alpha-Spec, alpha4GT1, alphaCOP, alphaSnap, alphaTub84B, Als2, AlstR-RB, alt, AMPdeam, Amph, AMPKalpha,
ana1, ana2, ana3, Ance, anchor, angel, Ank, Ankle2, Ankrd49, anne, anon-WO0172774.138, anon-WO0172774.89, anox, Anp, Anp32a, Ant2, AnxB11, AnxB9, Aos1, AP-1-2beta, AP-1gamma, AP-1mu, AP-1sigma, AP-1sigma-RA, AP-2alpha,
AP-2mu, Apc, Apc2, Apc2-RA, ApepP, aph-1, aPKC, Apl, apolpp, app, APP-BP1, Appl, Aprt, Aps, apt, apt-RB, Apt1, AQP, aqz, Arf4, Arf6, ArfGAP1, ArfGAP3, Arfip, Arfrp1,
Argk2, Argp, ArgRS, ArgRS-m, ari-1, ari-2, Ark-RB, Arl1, Arl2, Arl4, Arl5, Arl8, arm, Arms, Arp1, Arp2, Arp3, Arp5, Arp53D, Arp8, Arpc1, Arpc2, Arpc3A, Arpc3B, Arpc5,
arr, Ars2, Art1, Art3, Art4, Art7, Art8, Arts, Arv1, arx, Asap, Asator, Asciz, asf1, ash1, Ask1, asl, AsnRS, asp, Asph, ASPP, AspRS, AspRS-m, asrij, ast,
AstA-R1, asun, Asx, Atac1, Atac2, Atac3, ATbp, Ate1, Atf-2, Atf6, Atg1, Atg12, Atg13, Atg14, Atg16, Atg18a, Atg18b, Atg2, Atg3, Atg4b, Atg5, Atg6, Atg8a, Atg9, atl,
atms, Atox1, ATP6AP2, ATP7, ATP8A, Atpalpha, ATPCL, ATPsynB, ATPsynbeta, ATPsynC, ATPsynCF6, ATPsynD, ATPsyndelta, ATPsynE, ATPsynF, ATPsynG, ATPsyngamma, ATPsynO, Atu, Atx2, Atxn7, aub, aurA, aurB, aus,
aux, ave, Aven, awd, Axn, Axs, Axs-RB, Axud1, az2, B4, B52, babo, baf, bai, Baldspot, ball, bam, Bap111, Bap170, Bap55, Bap60, bark, barr, baz, bbc,
bbc-RB, BBIP1, BBS1, BBS1-RA, bbx, bc10, BCAS2, bcd, BcDNA, BcDNA.GH02340, BcDNA.GH03108, BcDNA.GH04637, BcDNA.GH06032, BcDNA.GH06193, BcDNA.GH07921, BcDNA.GH08385, BcDNA.GH08789, BcDNA.GH09358, BcDNA.LD22679, BcDNA.LD23371, BcDNA:AT03227, BcDNA:LD21794, bchs, BckdhA, BckdhB,
BCL7-like, bcn92, Bdbt, bdg, Bdp1, bdwf, BEAF-32, BEAF-32-RA, beag, beat-Ia, beat-Ia-RA, bel, Bem46, ben, Best2, Bet1, Bet3, Bet5, beta'COP, beta-Man, beta-PheRS, beta-Spec, beta4GalNAcTA, beta4GalNAcTB, betaCOP,
betaGlu, betaTub56D, BG:DS00941.11, Bgb, BHD, Bhmt, bic, BicD, Bicra, bif, BigH1, bigmax, Bin1, bip2-RA, Bka, bl-RB, blanks, Blm, Blos2, Blos3, blot, blot-RB, blot-RC, blp, blw,
Bmcp, bmm, boca, bocks, BOD1, Boh1, Boh2, boi, boi-RD, bol, bon, bonsai, Boot, bor, BORCS5, BORCS7, borr, botv, BoYb, Br140, brat, Brca2, Brd7-9, Brd8, Bre1,
Brf, brm, Brms1, brn, Bro, Brr2, Bruce, Bruce-RA, brun, brv3, BRWD3, bs, bsd, bsf, Bsg, bsk, BTBD9, BthD, btn, btn-RA, btz, btz-RB, Bub1, BubR1, Buffy,
bug, Bug22, BuGZ, Bulli, bun, bur, bur-RA, bves, bwa, Bx, Bx42, bys, c, c(2)M, c(3)G, c11.1, c12.1, c12.2, C3G, ca, CaBP1, cac, cactin, Cadps, Caf1-105,
Caf1-105-RA, Caf1-180, Caf1-180-RB, Caf1-55, cag, CAHbeta, cal1, CalpA, CalpB, Calr, Cals, caly, CaMKI, CaMKII, Camta, cana, CanB, CanB2, Cand1, Cap-G, Cap-H2, Cap-H2-RB, Cap-RA, Caper, Capr,
capt, car, CASK, cass, Cat, cathD, cav, caz, cbc, Cbl, Cbp20, Cbp80, Golgin97, Ccdc114, Ccdc56, Ccdc58, Ccdc85, CCHa1-R, Cchl, Ccm3, CCT1, CCT2, CCT3, CCT4, CCT5,
Cct5-RB, CCT6, CCT7, CCT8, Ccz1, CD98hc, CDase, Cdc16, cdc16-RA, Cdc27, Cdc37, Cdc5, Cdc50, Cdc6, Cdc7, Cdep, CdGAPr, cdi, cdi-RA, Cdk1, Cdk12, Cdk2, CDK2AP1, Cdk4, Cdk7,
Cdk9, cdm, Cds, ced-6, Cen, CenB1A, cenB1A-RB, CenG1A, Cenp-C, Cep89, Cep97, Cerk, cert, cerv, Cf2, Cfp1, Cftr, cg, cg-RF, CG10011, CG10026, CG10053, CG10057, CG10068, CG10077,
CG10098, CG10137, CG10139, CG10147, CG10151, CG10151-RD, CG10171, CG10177, CG10194, CG10195, CG10220, CG10222, CG10232, CG1024, CG10249-RJ, CG10254, CG10260-RB, CG10265-RB, CG10274, CG10283, CG10283-RB, CG10284, CG10286, CG10324, CG10332,
CG10333, CG10340, CG10343, CG10347, CG10353, CG10353-RD, CG10355, CG10366, CG10373-RA, CG10375, CG10376, CG10395, CG10405, CG10413, CG10418, CG10431, CG10431-RA, CG10433, CG10435, CG10438, CG10444, CG10445, CG10462, CG10465, CG10466,
CG10467, CG10467-RA, CG10470, CG10492, CG10494, CG10509, CG10512, CG10512-RA, CG10516, CG10543, CG10543-RC, CG10555, CG10561, CG10565, CG10576, CG10581, CG10584, CG10600, CG10602, CG10631, CG10638, CG10646, CG10669, CG10731, CG10731-RA,
CG10738, CG10738-RA, CG1074, CG10747, CG10802, CG10803, CG10804, CG10809, CG10854, CG10859, CG10866, CG10874, CG10874-RB, CG10898, CG10903, CG10904, CG10914, CG10916, CG10936, CG10947, CG10948, CG10948-RB, CG10949, CG10959, CG10973,
CG10979, CG10982, CG10984, CG10984-RB, CG11008-RA, CG1103, CG11030, CG11035, CG1105, CG11050, CG11052, CG11076, CG11089, CG11122, CG11123, CG11125, CG11127, CG11138-RC, CG11164, CG11164-RA, CG11168, CG11168-RA, CG11178, CG11180, CG11180-RA,
CG11198-RA, CG11200, CG11247, CG11248, CG11267, CG11307, CG11333, CG11357, CG11360, CG11362, CG11367, CG11396, CG11398, CG11403, CG11409, CG11413, CG11414, CG1142, CG11444, CG11456, CG11504-RA, CG11537, CG11537-RA, CG11560, CG11560-RA,
CG11563, CG11586, CG11593, CG11597, CG11597-RA, CG11601, CG11608, CG11608-RA, CG11617, CG11638, CG11638-RA, CG11658, CG11679, CG11694, CG11699, CG11714, CG1172, CG11723, CG11737, CG11756, CG11776-RA, CG11777, CG11777-RA, CG11779, CG11779-RA,
CG11779-RB, CG11788, CG11808, CG11811, CG11815, CG11828, CG11839, CG11839-RA, CG11844-RB, CG11857, CG11858, CG11859-RA, CG11870-RC, CG11872-RA, CG11873-RA, CG11882, CG11885, CG11902, CG11920, CG11927, CG11935, CG11961, CG11963-RB, CG11964, CG11970,
CG11975, CG11980, CG11983, CG11986, CG11999, CG12010, CG12010-RB, CG12016, CG12024, CG12024-RB, CG12025, CG12047, CG12054, CG12065, CG12075, CG12077-RA, CG12081, CG12091, CG12093, CG12099, CG12104, CG12107, CG12112, CG12118, CG12121,
CG12123, CG12128, CG12128-RA, CG12129, CG12134, CG12155, CG12159, CG12159-RA, CG12177, CG12182, CG12194, CG12204, CG12213, CG12213-RB, CG12219, CG12236, CG12237, CG12241, CG12253, CG12258, CG12260, CG1227, CG12299, CG12301, CG12316,
CG12321, CG12325, CG1233, CG12338-RA, CG12341, CG12343, CG1236, CG12379, CG12384, CG12391, CG12395, CG12520, CG12567, CG12567-RC, CG12567-RE, CG12608, CG12617, CG12617-RA, CG1265, CG12659, CG12698, CG12702, CG1271, CG12713, CG12728,
CG12746, CG1275, CG12765-RA, CG12772-RA, CG12783, CG12795, CG12811, CG12818, CG12848, CG12849, CG12851, CG12863, CG12863-RA, CG12877, CG12909, CG12929, CG12929-RA, CG12929-RB, CG12935, CG12942, CG12945, CG12948, CG12950-RA, CG12974, CG12986,
CG12991, CG13001, CG13005, CG13016, CG13018, CG13032, CG13084, CG13084-RA, CG13086, CG13087-RA, CG13088, CG13088-RA, CG1309, CG13097, CG13123, CG13126, CG13148, CG13151, CG13151-RA, CG1316, CG13165-RA, CG1317, CG13170, CG13170-RA, CG13192,
CG13197, CG13204, CG13220, CG13248, CG13284, CG13284-RB, CG13295, CG13326, CG13334, CG13339, CG13339-RA, CG13344, CG13344-RA, CG13365, CG13366-RB, CG13372, CG13373, CG13384, CG13384-RF, CG13390, CG13390-RA, CG13398, CG1344, CG13484, CG13501,
CG13531, CG13551, CG13560, CG13560-RA, CG13585, CG13599, CG1360, CG13603, CG13623, CG13625, CG13630, CG13638, CG13667, CG13667-RB, CG13671, CG13689, CG13692, CG13698, CG13707, CG1371, CG13742, CG13751, CG13762-RB, CG13766, CG13775,
CG13775-RA, CG13776, CG13784, CG13800-RA, CG13806, CG13807, CG13850, CG13876, CG13876-RA, CG13886, CG13887, CG13887-RB, CG13887-RC, CG13893, CG13896, CG13901, CG13912, CG13917, CG13919, CG13933, CG13949, CG13955, CG13994, CG14005, CG14036,
CG14036-RA, CG1407, CG14073, CG14074, CG14079, CG14102, CG14102-RA, CG14104, CG14130, CG14135, CG1416, CG14182, CG14186, CG14194, CG14196, CG14200, CG14200-RA, CG14220, CG14223, CG14227, CG14229, CG14232, CG14235-RA, CG14244, CG14252,
CG14270, CG14275, CG14285, CG14292, CG14292-RA, CG14312, CG14314, CG14321, CG14321-RA, CG14322, CG14339, CG14352, CG14353-RA, CG14355, CG14359-RA, CG1440, CG14401, CG14414, CG14435, CG14438-RB, CG14442, CG14442-RA, CG14446-RA, CG14450, CG14450-RA,
CG14451, CG14464, CG14478, CG14543, CG14545, CG14561, CG14562, CG14609, CG14615, CG1463, CG14635, CG14635-RA, CG14641, CG14645, CG14646, CG14647, CG14650, CG14656-RA, CG14657, CG14664, CG14664-RA, CG14667, CG14671, CG14710, CG14711,
CG14712, CG14715, CG14762, CG14762-RA, CG14767, CG14767-RB, CG14786-RA, CG14795, CG14796-RA, CG14805, CG14810, CG14814-RA, CG14817, CG14819, CG14829, CG1486, CG14860, CG14864, CG14864-RA, CG14876, CG14882, CG14882-RA, CG14903, CG14929-RA, CG14965,
CG14966, CG14967-RA, CG14971, CG14985, CG14985-RB, CG14990, CG14990-RA, CG14995, CG14995-RC, CG14995-RD, CG15011, CG15012, CG15019, CG15025, CG15073, CG15086, CG15111, CG15117, CG15117-RC, CG15118, CG15120, CG15120-RA, CG1513, CG15141, CG15160,
CG15208, CG15211, CG15213, CG15237, CG15246, CG15279, CG1529, CG15308, CG15308-RB, CG15317, CG1532, CG15335-RB, CG15343, CG15356, CG15356-RA, CG15362, CG15375, CG15386, CG15387, CG15387-RA, CG15390, CG15412, CG15432, CG15435, CG15443,
CG15445, CG15460-RB, CG15460-RC, CG15465, CG15514, CG15517, CG15523-RB, CG15525, CG15528, CG15530, CG15535, CG15536, CG15544, CG15561, CG15601, CG15609-RE, CG15629, CG15643, CG15653, CG15653-RA, CG15701, CG1571, CG15715, CG15717, CG15739,
CG15742, CG15742-RC, CG15744-RA, CG15747, CG1575, CG15760, CG15767, CG15771, CG1578, CG15780, CG15814, CG15818, CG1582, CG15877, CG15881-RA, CG15891, CG15891-RA, CG15892, CG15912, CG15916, CG1602, CG1603, CG1607, CG1620, CG1622,
CG1628, CG1632, CG1635, CG1636, CG1637, CG1647, CG1648, CG1662, CG1671, CG16711, CG16717, CG16718-RB, CG16736, CG16736-RA, CG1677, CG16787, CG16804, CG16812, CG16833-RB, CG16849-RA, CG16863, CG16888, CG16890, CG16903, CG16908-RA,
CG16952, CG16974, CG16974-RA, CG16986, CG17002, CG17019, CG1703, CG17068, CG17078, CG17090-RA, CG17110, CG17127, CG17127-RA, CG17145, CG17159, CG17163, CG17168, CG17187, CG17207, CG17209-RC, CG17219, CG17221, CG17230, CG17233, CG17249,
CG17260, CG17266, CG17272, CG17292, CG17294, CG17327, CG17328, CG17337-RA, CG17343, CG17364, CG1737, CG17370-RC, CG17375, CG17375-RA, CG1738, CG17385, CG17454-RA, CG17490, CG17494-RB, CG1750, CG17508, CG17508-RA, CG17544, CG17562, CG17568,
CG17574, CG17593, CG17597, CG17600, CG17625, CG1764, CG17648, CG17658, CG17660, CG17681, CG17681-RA, CG17689-RA, CG17691-RA, CG17691-RE, CG17691-RG, CG17712, CG17717, CG17717-RA, CG17721, CG17734, CG17734-RB, CG17735-RB, CG17746, CG17754, CG17754-RA,
CG17768, CG17776, CG17807, CG17816, CG17834, CG17841, CG17855, CG17883, CG1792, CG17977, CG17982, CG1801, CG18011, CG18048, CG18065-RA, CG18081, CG1809, CG18094, CG1812, CG18130, CG18170, CG18213, CG18213-RB, CG1824, CG18259,
CG18262, CG18273, CG18278, CG18324, CG18343, CG1840, CG18418, CG18418-RA, CG18428, CG18428-RA, CG1847, CG18528, CG18549, CG18596, CG18659, CG18659-RA, CG18731, CG18731-RA, CG18764, CG18815-RA, CG1896, CG1902, CG1907, CG1910, CG1927,
CG1943, CG1951, CG1965, CG1971, CG1983, CG1998, CG2003, CG2004, CG2006, CG2017, CG2059, CG2063, CG2076, CG2100, CG2116, CG2124, CG2126, CG2129, CG2147, CG2162, CG2186, CG2201, CG2202, CG2211, CG2217,
CG2224, CG2225, CG2246, CG2247, CG2256, CG2258, CG2260, CG2321, CG2493, CG2519, CG2540, CG2604, CG2608, CG2611, CG2617, CG2685, CG2694, CG2701, CG2712, CG2747, CG2765, CG2767, CG2790, CG2794, CG2807,
CG2818, CG2852, CG2875, CG2887, CG2889, CG2909, CG2921, CG2924, CG2926, CG2931, CG2938, CG2972, CG2991, CG2993, CG30015, CG30016, CG30020, CG30051-RC, CG30059, CG3008, CG3009, CG30094-RA, CG30096, CG30100, CG30103,
CG30105, CG30120, CG30122, CG30122-RB, CG30156, CG30183, CG30279, CG3032, CG30338, CG30346, CG30349, CG30373, CG30379, CG3038, CG30380, CG30381-RB, CG30383, CG30387-RG, CG30389, CG30392, CG30392-RA, CG30394, CG3040, CG30414-RA, CG30427,
CG30427-RC, CG30428, CG3045, CG3061, CG3065, CG3071, CG3085, CG31033-RB, CG31033-RE, CG31036, CG3104, CG31041, CG31041-RA, CG31063, CG31064, CG31064-RE, CG31075, CG31100, CG31106, CG31109, CG31111, CG31120-RB, CG31122, CG31123, CG31125,
CG31141, CG31142, CG31149-RA, CG31156, CG31169, CG31169-RB, CG31188, CG31195, CG31220-RA, CG31224, CG31232, CG31251, CG31279, CG31279-RB, CG31342, CG31360, CG31367-RA, CG31368, CG31372, CG31381, CG31381-RA, CG31392, CG31392-RA, CG31441, CG31495,
CG31516, CG31550, CG3156, CG31601, CG31601-RA, CG31619-RB, CG31626, CG31626-RB, CG3163, CG31635, CG31637, CG31638, CG31650, CG31678, CG31688, CG31689, CG31715, CG31717, CG31720-RA, CG31751, CG31759, CG31759-RC, CG3176, CG31789, CG31798,
CG31800, CG31810, CG31812-RB, CG31821, CG31875, CG31875-RA, CG31886, CG31898, CG31917, CG31922, CG31928, CG31937, CG31937-RA, CG31955, CG3198, CG31998, CG31998-RA, CG32016-RC, CG32017, CG32022, CG32039-RA, CG32043-RC, CG32066, CG32069, CG32099,
CG32100, CG32107, CG32107-RA, CG32108-RA, CG32109, CG32115, CG32133-RA, CG32147, CG32158-RE, CG32164-RA, CG32176, CG32194, CG32195, CG32195-RA, CG32202, CG32221, CG3223, CG32243, CG3225, CG3226, CG32263-RA, CG32264, CG32264-RB, CG32264-RE, CG32264-RF,
CG32267, CG32280, CG32301, CG32301-RC, CG32306-RD, CG32313, CG32316, CG32364-RA, CG32409, CG32425, CG32428, CG32428-RA, CG32436, CG32440, CG32448, CG32452, CG32452-RB, CG32473, CG32473-RA, CG32473-RB, CG32473-RC, CG32483, CG3253, CG32536, CG32554,
CG32573, CG32573-RA, CG32576, CG32579, CG32625, CG32626-RD, CG32638, CG32647, CG32679, CG32679-RA, CG32685-RC, CG32700, CG32705, CG32706, CG32708, CG32708-RA, CG32756, CG32763-RA, CG32767, CG32767-RB, CG3277, CG32772, CG32782-RC, CG32801, CG32808,
CG32808-RA, CG32812, CG32832, CG32856, CG32920, CG3294, CG32955, CG33017, CG33017-RB, CG33047, CG33062, CG33067, CG3308, CG3309, CG33093, CG33111, CG33116, CG33144, CG33155, CG33158, CG33170, CG33170-RA, CG33177, CG33199, CG33203,
CG33217, CG33228, CG33228-RA, CG33230, CG33232-RA, CG33272, CG33298, CG33303-RA, CG3342, CG33453, CG33465, CG33465-RB, CG33493, CG33493-RA, CG33494, CG33514, CG33515-RA, CG33523, CG33523-RD, CG3356, CG3358, CG33626, CG33632, CG33635, CG33635-RA,
CG33679, CG33679-RA, CG33695, CG33714-RA, CG33786-RA, CG33791, CG33791-RB, CG33792, CG33932, CG33941, CG33958, CG33977-RA, CG33981, CG33995, CG34001, CG34001-RA, CG34005, CG34005-RA, CG34005-RB, CG34015, CG3402, CG34033, CG34033-RA, CG34039-RA, CG34054,
CG34054-RA, CG3407, CG3408, CG34117, CG34117-RA, CG34125, CG34125-RA, CG34126, CG34126-RB, CG34132, CG34133, CG34140, CG34148, CG34148-RA, CG34150, CG34159, CG34163, CG34164, CG34192-RA, CG34195, CG3420, CG34203, CG34210, CG34213, CG34213-RA,
CG34228, CG34229, CG34231, CG34242-RA, CG34250, CG34288, CG34290, CG34293, CG34308, CG34310, CG34313, CG34315, CG34316, CG34317-RA, CG34323, CG34334, CG34345, CG34348, CG34355, CG3436, CG34376, CG34396, CG34408, CG34415-RC, CG34424-RA,
CG3448, CG3500, CG3511, CG3520, CG3529, CG3534, CG3548, CG3587, CG3589, CG3594, CG3609, CG3626, CG3632, CG3641, CG3651, CG3662, CG3698, CG3702, CG3726, CG3732, CG3735, CG3740, CG3744, CG3748, CG3764,
CG3776, CG3777, CG3793, CG3803, CG3808, CG3815, CG3847, CG3860, CG3862, CG3894, CG3902, CG3907, CG3909, CG3918, CG40045, CG40045-RA, CG40191, CG40191-RB, CG4022, CG4036, CG4041, CG4042, CG40451-RA, CG4049, CG4069,
CG4074, CG4080, CG4098, CG4101, CG41099, CG41128, CG4119, CG41378, CG41378-RA, CG41623-RA, CG4174, CG4186, CG4199, CG4210, CG42232, CG42233, CG42233-RB, CG42238, CG42238-RA, CG42239, CG42239-RA, CG42245, CG42245-RA, CG42258, CG42260,
CG42260-RA, CG42268, CG42271, CG4230, CG42303-RA, CG42304, CG42306, CG42307, CG42313-RA, CG42321-RH, CG42324, CG42336, CG42340, CG42353, CG42354, CG42360, CG42361, CG42361-RA, CG42363-RA, CG42371, CG42372, CG42372-RA, CG42374-RA, CG42379, CG4238,
CG42380, CG42381, CG42382, CG42388-RF, CG42389-RG, CG4239, CG42445, CG42455, CG42488, CG42495, CG42496, CG42497, CG42500, CG42512, CG42514, CG42516, CG42526, CG42535, CG42535-RA, CG42536, CG42536-RA, CG42542, CG42554, CG42558, CG42564,
CG42568, CG42588, CG4259, CG42613, CG42676, CG42680, CG4269, CG42699, CG42700, CG42711, CG42724, CG42740-RA, CG42748, CG42775-RA, CG42788, CG42806-RB, CG4281, CG42810, CG42813-RA, CG4282, CG42832, CG42833, CG42833-RA, CG4287, CG4291,
CG4293, CG4294, CG4297, CG43062-RA, CG43066, CG43072-RA, CG43078, CG43088, CG43102, CG43163, CG4318, CG43191, CG43210, CG43229, CG43273, CG43293, CG43295, CG43317, CG4332, CG43322, CG43346, CG43367, CG4338, CG4360, CG43658,
CG43737, CG43739, CG43844, CG43886, CG4390, CG43954, CG4404, CG44088, CG44194, CG4424, CG44242, CG44245, CG44286, CG44303, CG4440, CG4446, CG4452, CG44532, CG4455, CG4459, CG4476, CG44774, CG44838, CG4497, CG45049,
CG45085, CG45086, CG45088, CG45089, CG45099, CG45100, CG45101, CG4511, CG4537, CG4553, CG4554, CG4558, CG4572, CG4592, CG4593, CG4596, CG4598, CG4610, CG4611, CG4612, CG4615, CG4617, CG4619, CG4627, CG46280,
CG46281, CG46311, CG46312, CG4639, CG4645, CG4658, CG4676, CG4678, CG4686, CG4707, CG4730, CG4789, CG4806, CG4820, CG4826, CG4831, CG4839, CG4853, CG4854, CG4856, CG4860, CG4872, CG4880, CG4882, CG4887,
CG4896, CG4911, CG4927, CG4942, CG4949, CG4970, CG4972, CG4975, CG4984, CG5003, CG5004, CG5013, CG5026, CG5039, CG5056, CG5068, CG5080, CG5087, CG5104, CG5112, CG5114, CG5116, CG5131, CG5134, CG5149,
CG5174, CG5180, CG5188, CG5196, CG5199, CG5214, CG5273, CG5276, CG5281, CG5290, CG5292, CG5339, CG5355, CG5359, CG5364, CG5377, CG5390, CG5439, CG5446, CG5447, CG5478, CG5500, CG5510, CG5515, CG5516,
CG5558, CG5569, CG5592, CG5611, CG5646, CG5653, CG5664, CG5674, CG5676, CG5708, CG5726, CG5742, CG5746, CG5757, CG5758, CG5767, CG5776, CG5787, CG5793, CG5800, CG5805, CG5808, CG5822, CG5823, CG5828,
CG5846, CG5877, CG5880, CG5885, CG5886, CG5913, CG5916, CG5934, CG5946, CG5961, CG5973, CG5989, CG6001, CG6005, CG6013, CG6015, CG6023, CG6040, CG6083, CG6094, CG6144, CG6154, CG6178, CG6191, CG6195,
CG6204, CG6230, CG6236, CG6254, CG6276, CG6282, CG6294, CG6299, CG6316, CG6321, CG6324, CG6325, CG6340, CG6409, CG6420, CG6425, CG6428, CG6443, CG6454, CG6465, CG6470, CG6479, CG6482, CG6511, CG6537,
CG6547-RA, CG6565, CG6567, CG6574, CG6583, CG6602, CG6607, CG6610, CG6638, CG6654, CG6664, CG6674, CG6685, CG6686, CG6689, CG6695, CG6700, CG6707, CG6726, CG6761, CG6766, CG6769, CG6788, CG6791, CG6805,
CG6833, CG6843, CG6845, CG6878, CG6885, CG6922, CG6923, CG6928, CG6933, CG6961, CG6962, CG6983, CG6984, CG6994, CG7006, CG7024, CG7025, CG7029, CG7044, CG7049, CG7071, CG7099, CG7101, CG7110, CG7115,
CG7120, CG7130, CG7133, CG7139, CG7148, CG7156, CG7166, CG7168, CG7182, CG7183, CG7202, CG7208, CG7220, CG7222, CG7227, CG7239, CG7246, CG7272, CG7275, CG7289, CG7322, CG7326, CG7341, CG7367, CG7369,
CG7376, CG7379, CG7382, CG7386, CG7394, CG7407, CG7453, CG7460, CG7477, CG7484, CG7488, CG7492, CG7509, CG7518, CG7519, CG7523, CG7536, CG7546, CG7556, CG7564, CG7565, CG7568, CG7582, CG7600, CG7646,
CG7647, CG7656, CG7685, CG7692, CG7706, CG7707, CG7728, CG7739, CG7744, CG7745, CG7747, CG7755, CG7785, CG7789, CG7791, CG7800, CG7824, CG7849, CG7857, CG7866, CG7871, CG7878, CG7879, CG7881, CG7903,
CG7914, CG7920, CG7943, CG7945, CG7950, CG7963, CG7966, CG7985, CG7987, CG7997, CG8001, CG8003, CG8004, CG8010, CG8020, CG8026, CG8031, CG8032, CG8043, CG8046, CG8064, CG8067, CG8079, CG8089, CG8093,
CG8097, CG8128, CG8132, CG8142, CG8149, CG8155, CG8159, CG8173, CG8176, CG8185, CG8187, CG8195, CG8204, CG8206, CG8229, CG8237, CG8243, CG8249, CG8281, CG8289, CG8298, CG8300, CG8312, CG8314, CG8319,
CG8320, CG8321, CG8323, CG8326, CG8366, CG8379, CG8388, CG8389, CG8405, CG8420, CG8441, CG8446, CG8446-RE, CG8460, CG8478, CG8490, CG8500, CG8507, CG8516, CG8520, CG8526, CG8531, CG8545, CG8569, CG8578,
CG8600, CG8607, CG8613, CG8617, CG8661, CG8668, CG8671, CG8675, CG8677, CG8679, CG8728, CG8765, CG8778, CG8788, CG8810, CG8814, CG8818, CG8834, CG8837, CG8839, CG8841, CG8861, CG8892, CG8915, CG8924,
CG8927, CG8929, CG8939, CG8944, CG8950, CG8993, CG9003, CG9008, CG9018, CG9030, CG9044, CG9067, CG9068, CG9084, CG9114, CG9123, CG9135, CG9143, CG9147, CG9150, CG9171, CG9175, CG9205, CG9215, CG9216,
CG9240, CG9243, CG9281, CG9300, CG9302, CG9304, CG9328, CG9330, CG9331, CG9344, CG9346, CG9356, CG9380, CG9391, CG9399, CG9427, CG9467, CG9480, CG9485, CG9536, CG9577, CG9578, CG9581, CG9590, CG9599,
CG9609, CG9626, CG9636, CG9643, CG9663, CG9667, CG9674, CG9727, CG9752, CG9775, CG9784, CG9795, CG9798, CG9855, CG9875, CG9902, CG9915, CG9917, CG9920, CG9921, CG9922, CG9933, CG9945, CG9948, CG9953,
CG9961, CG9966, CG9967, CG9986, CG9988, CG9992, Charon, chb, Chc, Chchd2, Chchd3, Chd1, Chd3, CheA56a, CheB93a, CheB93b, CheB93b-RA, Chi, chic, chico, chif, ChLD3, chm, chm-RA, Chmp1,
CHMP2B, chn, CHOp24, Chpf, Chrac-14, Chrac-16, Cht11, Cht2, Cht8, CIA30, Ciao1, CIAPIN1, cib, cic, cid, cindr, Cip4, Cip4-RB, Cisd2, Ciz1, ck, CkIalpha, CkIIalpha, CkIIalpha-i1, CkIIalpha-i3,
CkIIbeta, ckn, Cks30A, Cks85A, cl, Clamp, Claspin, Clbn, Clc, ClC-b, ClC-c, Clic, CLIP-190, Clp, ClpP, ClpX, clu, cm, cmb, cmet, Cmpk, cn, Cnb, cnc, Cndp2,
cni, cnir, cnir-RA, cnn, cno, Cnot4, CNPYb, Cnx99A, Coa7, Coa8, Cog2, Cog3, Cog7, coil, cold, colt, comt, Cont, conv, Coprox, Coq10, Coq2, Coq3, Coq5, Coq7,
Coq8, Coq9, CoRest, Corin, coro, corolla, cort, Cortactin, cos, Cox10, Cox17, COX4, COX5A, COX5B, COX6B, COX7A, COX7AL, COX7B, COX7C, COX8, Cp190, cpa, cpb, Cpes, cpo,
Cpr, Cpr47Ee, Cpr60D, Cpsf100, Cpsf160, Cpsf5, Cpsf73, CPT2, CR14117, Crag, CRAT, crc, CrebB, Creld, CRIF, crim, Crk, crm, crn, crok, crol, CROT, crp, Crtc, Cse1,
Csk, Csl4, CSN1b, CSN3, CSN5, CSN6, CSN7, CSN8, CstF50, CstF64, csul, csw, CT19744, cta, CtBP, CTCF, Ctf4, CtIP, ctp, Ctr1B, Ctr9, ctrip, CtsB, CtsK1, CtsL1,
CtsL4, Cubn2, cue, Cul1, Cul2, Cul3, Cul4, Cul5, Cul6, cutlet, cv, Cwc25, cyc, CycA, CycB, CycB3, CycC, CycD, CycE, CycG, CycH, CycH-RA, CycK, CycT, CycY,
Cyfip, Cyp12c1, cyp33, Cyp40, Cyp4ae1, Cyp6a16, Cyp6a22, Cyp6u1, cype, Cypl, cyr, CysRS, CysRS-m, cyst, Cyt-b5, Cyt-c-p, Cyt-c1, D1, D12, D19A, D19B, d4, da, DAAM, Daao1,
Dab, Dad1, daed, dah, Dak1-RA, Dap160, Dark, Datp, Daxx, Dbct, dbe, dbeta3GnT, dbo, Dbp21E2, Dbp45A, Dbp73D, Dbp80, DCAF12, Dci, dco, Dcp-1, DCP1, DCP2, Dcps, Dcr-2,
Dcr-2-RA, DCTN1-p150, DCTN3-p24, DCTN4-p62, DCTN5-p25, DCTN6-p27, Dd, Ddx1, Ddx56, Deaf1, Debcl, defl, Dek, Dek-RC, del, deltaCOP, deltaCOP-RB, Den1, DENR, Der-2, Dera, Desat1, Det, Df31, Dg,
Dgkepsilon, dgo, Dgp-1, dgrn, dgt1, dgt2, dgt3, dgt4, dgt5, dgt6, Dh44, Dhc36C, Dhc64C, dhd, Dhdds, Dhod, DhpD, Dhpr, Dhx15, dia, Diap1, Diap2, didum, didum-RC, dikar,
dind, Dip-C, DIP-iota, DIP1, DIP1-RB, DIP2, Dip2-RA, Dis3, Dis3-RA, Dis3l2, disp, dj-1beta, Dlc90F, dlg1, Dlg5, Dlic, Dlip1, Dlip2, Dlip3, dlp, dlt, DMAP1, dmpd, dmrt93B, dmt,
Dmtn, Dna2, DnaJ-1, DnaJ-60, DNAlig1, DNAlig4, dnk, dnt, Doa, dob, dock, dod, Dok, Dolk, dom, dome, dop, dor, Dora, dos, Dp, Dp1, dp22, dpa, DPCoAC

Transcription factor: mof (males absent on the first)
